positive regulation of mRNA splicing via spliceosome
Homo sapiens, miEAA, miRPathDB GO Biological process mature

microRNAs (2):
- hsa-miR-378a-3p
- hsa-miR-625-3p
